Transcription factor: PTEN (phosphatase and tensin homolog) (part 3 of 3)
Species: Homo sapiens
Database: TFLink, small- and large-scale evidence

Targets, continued:
HSPBP1, PPP1R16B, MSL2, HNRNPA0, SPRYD7, SUV39H1, CDK10, CCNA1, CFAP20DC, SETMAR, PRPSAP1, UBXN1, ARID3B, TRIM3, RBM22, NSMCE3, MAP7D3, KCNC4, KIN, UBE2J1, SHC4, ERO1A, LRP10, SMC4, NIP7,
RIPK3, P2RX2, ZNF219, CPT1A, QPCT, ANKRD18B, MUC2, PLPP1, PRDX1, KLHL27, RC3H2, CFAP20, KIAA0586, AP1S1, MARS1, OCA2, AMBRA1, RPL14, PTPN21, PCMT1, ZDHHC16, CYTH3, C1orf21, NDUFAB1, TCEA1,
JUND, C1orf94, POLDIP2, STAG1, FGF3, GCFC2, FKTN, ARID5A, GNA11, CERS5, TXNRD1, GDI2, LCN8, ACOT11, AIMP1, GOLPH3, NUP98, COXFA4L3, TFR2, FZD4, CCDC66, TMEM59, RNF167, CEP89, MSH3,
NADK2, KMT5B, RUNDC3B, SZT2, TRIM47, EPB41L1, NFYC, CFAP418, C3orf80, TECPR1, HNRNPD, RAB6B, ZNF10, RBM5, CAMTA1, ESRRA, CAMK2N2, UBR4, SLC15A4, PIM1, ZIC1, FAR1, MFSD11, TRIP11, YWHAZ,
TCF25, SCUBE2, ZMYM5, ZNHIT1, MET, LRRC4B, CYP46A1, P2RX6, RASD2, KDM4C, KNL1, PWP1, SRP68, CYP26A1, ZKSCAN4, MESD, SEPTIN3, NFS1, MPPED1, PKIA, EXD1, RRP7A, DVL3, BCL2L11, NRP2,
MRPS34, ARIH1, JMJD8, SNN, SNAP25, PRKCH, ERICH1, PCID2, TWF1, BZW1, MIR9-1HG, TMEM178B, METTL4, PAX8, KIF13B, YAP1, PNKP, PNPLA8, PATJ, CSTF2T, PRDM11, RAB11B, GPR146, UPP2, COL18A1,
PHB2, ADGRB1, CNTRL, TSC22D4, JPT1, BBIP1, PENK, MDM2, SETD7, NPHS2, E2F4, TDRD10, CYP4V2, SNAPC2, SLC16A1, TAOK3, PLEKHH3, PDE1B, PHF19, SNCA, NRBP2, DYRK1A, SHARPIN, PIP5K1B, ISY1,
NKX2-6, TIGD1, ACTG1, SDR39U1, RAMP1, GDI1, TFDP1, ITGB2, SETD2, SEL1L, ISLR2, ENC1, KCNH6, PLEKHA3, SERPINE2, HOXD11, KMT5A, ZNF302, SEPTIN5, DNTTIP1, MGAT1, MUS81, TMEM221, DNAJB5, POPDC3,
FIP1L1, PRKAB1, TIMCC, PRCP, SH3BP5, SETD9, BLOC1S2, NAA60, PHF12, PGF, RIPPLY2, SMIM26, DYRK3, ACVR2B, AMZ2, RABGGTA, PALM3, CALM2, SAMTOR, CIZ1, YKT6, RAMP3, WNT9B, LY6D, TBC1D1,
OAZ2, RFC5, STRN, PPP1R42, OBSCN, C1S, TCEANC, UTP3, VWA1, ZDHHC22, HUS1, MEN1, TBCK, HS6ST1, CDKL3, SPTLC2, TMCO4, SLC41A3, DNAJA2, TBX2, SAMD10, ZNF775, DNASE1, CLTB, NOL3,
RAX2, DIPK2A, SOX7, PHF21A, VAMP8, RPL26, DDX11, CFAP300, PPARA, RNF114, KIAA1671, TOMM40, DYNLL1, SFXN2, MAP2K2, SMARCA1, CHRDL1, SNX10, ZHX3, LIMS2, C6orf132, TXNDC15, ADCY3, EPB41L4B, TSPAN9,
UBE2R2, ZNF385C, CATSPERE, BMP4, SKIC3, ZNF354C, TXNDC16, AKR1B1, TP53I3, RAF1, ADCK1, EXPH5, MEST, DBNDD2, SBSPON, HERC4, NPR3, SLC35C1, SSBP2, LRRC75A, TMEM267, TAFA2, RPAP1, C1orf216, CLASP1,
RASAL1, UPK3A, CHD2, PIWIL1, ZSWIM6, DLEU1, HPSE2, TBC1D15, NR4A1, EMB, C2CD4C, PTK2, FOXP1, SRPK2, ASNS, HHIP, PNMA1, EIF5, CNPY1, ABCG4, EVI5L, ZNF227, PIGT, BRD4, RCOR1,
C19orf47, RNF44, INTS12, MSI1, GALNT9, TSPAN4, VAT1, CERS3, SCUBE3, SLC9A4, RRAS, SCN8A, LGR4, C2orf69, NF1, DPAGT1, SSH1, AZIN1, AEBP1, SF3B6, ITGA1, HELZ, STARD3, LBH, TPM1,
CD7, NUBP1, NME6, SFRP5, LRRC14, NCKAP1, IFT22, YARS1, EIF2D, TC2N, TBC1D22A, CRIP2, NDRG4, SLC9A8, PHACTR1, CYSTM1, LIN28B, NELFCD, KIF5C, DPH6, KCNE5, NDUFA12, DDX18, LAMA5, ATXN2,
TBKBP1, STPG1, TBX20, ZNG1B, CYP4F8, ZNF670-ZNF695, SEMA3C, CNPPD1, SGK1, KCNT1, FSTL4, MRGBP, AK5, RRP1B, SLC29A4, CDHR1, IDS, DNAH1, ZBTB46, SLC15A3, HECW1, LPCAT3, CACNB1, FLYWCH1, CCDC159,
BOLA1, PBX1, CCDC9B, DPCD, IL16, LRFN5, SPDYA, SLC9D1, SUSD6, TCEANC2, EEFSEC, RGS16, SDCBP, INSYN2B, THAP4, ZBTB4, ZNF662, GMPR, CNOT1, LSR, OLIG2, MAP3K13, DRC9, ZNF18, WSCD1,
AMOTL2, KCNC1, SRRM3, MS4A18, GPN3, TPK1, VPS26B, NUP153, PIPOX, HSPA12A, CIC, CCHCR1, GPR68, STRBP, LAMTOR5, ZBTB37, SLC2A8, CMTR1, NEK4, TM9SF4, SELENOV, SORBS1, CDC34, BAX, PRKG2,
GOLPH3L, SPINT1, NEURL1B, HAGH, DMXL1, ACTR1B, FEZ1, EBF1, SYT13, RSRP1, TIMM13, BMPR1B, TPST2, NLGN4X, WDR64, TLR5, PON2, HOXB6, SGMS1, DLK2, MAPK6, SATB1, PXN, AP2A2, ZBTB6,
PI4KB, NUDT9, VHL, PODNL1, ATG4C, POLR3C, RAX, HECTD3, HSD17B10, TPT1, ZFAND4, CDC42EP2, ITGB3, MFAP3L, CLCN7, SOX13, GABPB1, TRBJ2-5, MAFG, DUT, NFE2L2, UPRT, CAPN1, C19orf25, CCT4,
UFD1, PPARGC1B, CYB5D1, SH3PXD2B, GPC5, RASGEF1C, ABCB1, ONECUT1, PPP4R2, PRDM2, EFCAB7, ZNF385D, SWAP70, DPP6, TRAF5, MCEE, MLLT6, ZNF207, POFUT1, KLHDC1, ME1, DOCK4, DCAKD, UTF1, AMDHD1,
ZNF627, KCNQ1, EPB41L2, NR1D2, KSR1, B4GALT5, FMNL2, UBE2L6, TARDBP, SYNE1, RLIM, SENP3, TF, PVR, NIPAL2, AP3B1, EIF4A2, CA7, MDH1B, PEAK1, VAV2, FGF14, SLC2A14, PSMB6, DUS3L,
RRP9, STPG2, ASTN1, SH2D4A, GIT2, GNL3, NKX2-1, C1orf122, UBQLN2, NTSR1, ILF2, SORBS3, DMTN, SLC61A1, CD63, AKAP10, ABCG2, ARFGEF2, DLX3, AP2B1, IGHMBP2, PABIR2, TRMT2A, TPPP, ADCYAP1R1,
RBM25, ZSWIM8, GLT1D1, TMEM61, KPNA6, ATP5MK, LRRC4, DNAAF4, COX10, CD320, CYREN, SALL1, MARCHF11, ARPC5L, RNMT, SLCO5A1, PDZRN3, TRIM56, IRF6, NUDT14, MLXIP, H1-8, ISOC1, MAFA, FBXL19,
CCDC62, USP13, SLC25A53, REX1BD, IL11, KHDRBS3, YJU2B, EML4, BANF1, MICALL2, RAB8A, BRPF1, AZI2, ARRDC1, KLHL34, METAP1D, CHD3, RANGAP1, GALNS, INPP5F, CERS6, RNF123, SLC25A15, IRF5, DNMT1,
GYG1, SMAP1, PALB2, CHST14, SKOR1, SYTL1, CACNA1C, C11orf24, MRPL9, BTBD6, HMGN4, RETREG1, SCN9A, ZFHX3, LRRC71, CACHD1, PAX5, ANAPC13, NUP160, BACE1, PCSK2, MBOAT1, SPIN3, RASL11A, C14orf39,
CDKL5, FOXA1, RHOBTB3, CTXND1, SLC5A1, BMPER, SCRN1, SLC45A4, IQCE, MEIS3, DDX24, ZNF251, EIF4ENIF1, SLC6A11, TMEM164, ITSN2, STMND1, GLIPR1L2, SSBP3, RP9, GRM1, IRF8, ZSCAN25, JPH4, ITPK1,
CFAP161, XKR9, NDUFS7, CPVL, CADM1, LRCH4, GRM2, ANKRD30BL, UBE2N, AK1, SYP, PRSS41, TRHDE, EEPD1, LNX2, GALNTL5, BAHCC1, MED18, DDX59, CACNA2D4, CITED1, MRPL34, LOX, ARHGAP20, SRRD,
PSMD14, SPATA7, CAMKK2, RCC1, FAM50A, MUC4, YES1, RBP2, IFFO2, MBD4, TSPAN12, ZNF217, SLC75A1, RGMA, CDC25B, LGI2, TIFA, TSSK2, MTFR1L, OLFML2A, RLIG1, SKIDA1, JRK, RGS4, FLOT2,
PPIL1, RAD51B, ADAP1, RXRA, REPS2, RAI14, CHCHD10, DDX17, MTLN, ENO1, EEF1G, ELP5, RPS6KA3, ITPR3, ANXA6, ICMT, ST13, ROM1, FSTL3, TIPE3, PRPSAP2, ILF3, CHGA, SPG11, AEN,
INTS5, RILPL1, CCNDBP1, EZH2, TBX1, MVB12B, CDKN2D, KHK, TXNDC12, NEMP1, ELOVL7, SHANK1, RBPMS, RBKS, LEF1, USP20, NHLRC1, CLASP2, ZDHHC3, SLIRP, ZNF773, MTRES1, SPMIP5, RASGRP1, KCNJ2,
APBB3, HSPB3, MISP3, PRRT1B, PCBD1, SIAH1, ESRRG, MAN1A2, BOD1L1, FANCA, EID2, TMEM54, TECPR2, WBP1, TMEM177, CAGE1, DDB1, CHST12, ADRA2C, KRTCAP3, UQCC5, CNIH3, HJV, KIFC3, CDC37,
CDH24, LEO1, KIF3C, ZBTB26, RGS2, ZNF426, C6orf141, FAM131B, PHF23, CALM3, ACADVL, TPD52, FBXO27, MXI1, SCG2, LYPD5, NPY1R, DZANK1, CMPK1, MFF, GPBP1, TNS3, MFHAS1, IP6K1, C8orf82,
NUDT4, INO80B, TFPI, MEF2B, TZMP1, SMYD1, TTC23, METTL6, ZDHHC23, RBAK, GOLGA8A, TTPA, HERC5, OLFM1, CHST5, DSCAML1, LGALS12, GNG7, ENDOD1, ASAP1, MAD2L1BP, PKDREJ, PSMD12, FAM221A, CCP110,
GK5, EPPK1, PIP4K2A, TAB2, SEC23A, CCNY, LEMD1, CAMK2B, CIAO3, DAGLB, SRSF3, RBPMS2, TGFB1I1, SEMA6A, VSIR, FAM174C, ATXN2L, MAP3K3, PLAGL2, VASH2, PPP2R5A, FAM168A, SLC22A4, MYRIP, PYCR2,
TNFRSF10A, STEAP1B, DDX42, ATP13A3, IHO1, AUP1, NAP1L3, KIDINS220, CCDC9, GRB2, GCNT1, TRIP12, ERRFI1, OAZ3, RASSF5, POLR2I, KCNS3, ANTXR2, PCDH19, CALCA, TTC6, CCDC97, DIPK1B, OTULIN, PCNX4,
RANBP17, HDGFL3, PRXL2B, ME3, WASHC2C, ABCC1, MDGA2, SLC68A1, PCF11, HTR1B, PLPP6, PLAAT3, ARB2A, CRK, PAQR3, DHX37, RNF214, SMPD4, RAB3D, MRPS35, DNLZ, TRAJ16, NPHS1, CATSPERQ, EPHX2,
CPSF6, KCNH4, RNF220, LYPD1, TEKT2, MYL5, ZGPAT, PRKAR2B, ESRP2, CCDC157, NIPBL, NALF1, MICAL3, TPMT, ZNF567, SEC31A, EPN1, TSPAN31, ATP5F1E, SPATA2L, CYP2F1, MKNK1, ARHGAP29, SEMA5B, LGMN,
TSPAN15, ZNRD2, P4HA2, NUDCD3, ZNF584, PINX1, SENP6, MANEAL, MAF, WNK3, ZNF76, POTEF, AHR, DOC2A, PAQR5, CCDC34, SOS1, SHC2, CEND1, MON2, PHYH, PELI1, PRICKLE2, SLC24A4, CSMD1,
ADORA1, FBXW7, CDC7, UTP14A, KIAA0319, ATP5PD, RGL3, B3GALT4, TAOK2, EARS2, DET1, HBG1, DEUP1, GNAO1, GORAB, PLSCR4, GAD2, PARP16, BTNL9, WDR81, GSE1, SNX9, IGF2R, CD276, PPP6R1,
PLPP5, PHF1, PRCD, NKX6-2, TERT, DLX2, CD81, FZD7, BATF3, EPHA6, MOCS1, CCDC32, ZNF771, USH1C, CDKN1C, ZKSCAN8, MUC19, RBM6, RAPGEF2, TM7SF3, AFDN, SCNN1A, RGN, GPX4, TIMP1,
FECH, CDCA8, C20orf173, APPL2, PCDHB8, ZNF558, TOB1, ZFAND5, PGAP1, ELL2, DTWD1, SLC1A6, UCK1, NISCH, NDUFA11, DUSP9, LYN, TAF4B, DDHD1, TGFBR1, FAM111A, XRN1, DOK5, IL6ST, ZNF875,
RAD9B, SEC61B, SHOX2, IFNAR2, ZNF641, ZNF12, APH1A, PLEKHD1, MIS12, KCNH8, TIPIN, FAM171A2, SACK1A, CR1, LTBP1, TMSB10, SLC46A2, COG2, HMGN1, IAH1, ZFHX4, MATCAP2, SMARCA2, MST1R, NPNT,
LIG4, NDUFB8, CRABP2, HILPDA, PRDM8, DBN1, ADAM17, DBF4B, MYO1C, THAP11, PPIA, CPTP, ANXA4, TGFBI, SLC66A3, POMT1, DORIP1, PLA2G7, ARSJ, EFNA2, CA10, CMIP, ATXN10, CDC20B, GRIN2A,
APBA3, SCRIB, CTDSPL2, TTBK2, IL10RA, TERF2IP, BIRC2, FKBP15, SAV1, MAPK10, CSPP1, CCDC42, ZNF664, AGO3, DCHS2, DHX16, RHOT2, ZDHHC21, KAT8, EMC10, ATG101, TMEM176B, TRAF7, NTN4, EGLN2,
TFPI2, MACF1, HARBI1, HSPB6, POC1B, ACE, JAG1, CCER1, FOXC1, REXO5, RAI2, ADAMTSL3, AUTS2, SMYD3, ZFYVE16, HCN2, ZNF853, COMMD3, PLXNA2, USHBP1, EIF4EBP2, AKR7L, GGH, LAMB4, GDPD5,
C1QTNF12, RPUSD3, DPY19L3, DAXX, HELZ2, BET1L, SPOCK1, NCBP1, PIDD1, EPHB2, ZNF846, PAIP1, ALG9, COX4I1, ADAM10, VPS4A, CDKN2AIP, ZFP1, HERPUD1, GLUD1, RPP38, SOX1, SV2A, TAPT1, TACC3,
DNAH9, PLIN5, DUSP5, PRKCE, E2F6, ACKR2, MSANTD2, APEX2, UBE2I, AGBL4, DMRTA2, TMEM266, NAE1, NDE1, SEMA4B, TUSC2, ADARB1, KDM6A, TTC39B, GTF3C4, ZSWIM7, ELAPOR1, RAPGEFL1, PLIN2, ITPRIP,
MRFAP1L1, RFK, WNT2B, MECP2, NEMP2, DPP3, OXER1, MTERF4, IGFBP5, TMIE, CCNE2, CEP290, PNCK, RETSAT, TMEM123, RBFOX2, ORAI1, LAMC3, RIMOC1, PGLS, SPIN4, MIPOL1, PRORP, TAL1, TRIM62,
EPHA5, RABL2B, FAM20C, REPIN1, RTN4R, SS18L1, RCCD1, RTN4IP1, NLGN1, PRUNE2, NUP88, HPRT1, LOC730098, TEX22, CXCL6, DOCK9, TONSL, SLC25A28, GOLM2, ZNF347, VSNL1, TMEM140, RASL11B, XPNPEP3, PLD1,
SBF1, PPIF, SCO1, OTX1, KIF17, CISD1, COL8A2, CDHR5, TMUB1, EPS8, LINS1, MBTPS2, PLXNB2, HACL2, POM121, KLHL7, RAB28, GINS4, STX3, YLPM1, DNMT3B, MTDH, TNFRSF10C, TERB1, ARHGEF25,
SPIRE2, IGSF11, KLF16, PIP4P2, COP1, KCNJ3, MAZ, MPZL1, PRXL2C, EYA2, RUSC2, TSC1, DBNL, VPS16, AKR7A2, EGR4, STX2, OIP5, VAV3, PGBD5, ZC3H6, NUB1, ARL4C, QRICH1, ZNF780B,
STX11, LONP2, KLRD1, PUDP, CREB3L4, AKIP1, EEF1D, DDI2, NOTCH3, IFI27, IFT172, TMEM127, PCGF5, RAN, PLK2, EFCAB14, SLFN13, KCNJ11, HIPK1, CAPN15, FTCD, CARINH, SEPTIN10, UNCX, THAP1,
NXPH1, TRIM25, DNAI3, CC2D1B, ZNF555, PIK3R1, ESR1, WASHC5, SCG5, NDUFS8, CCNJ, NOX4, GTSE1, PPM1N, CAMK4, SLC25A39, GML, B4GALT2, TMEM198, CRYGD, ITFG1, TMEM101, ACRBP, ERGIC2, MIEN1,
USP33, CLEC16A, SUSD4, UBFD1, FGD3, NPIPB2, APOLD1, DIS3L, NDUFAF1, CFAP52, RBM12, POGLUT1, TBC1D2B, PRRT3, DTX1, HINT3, EIF5A, SUPT6H, EIF3F, SNX11, KIF15, VPS28, RGS9, CA9, MYL12B,
IL23R, DCUN1D2, ZSCAN18, NDUFC2, RNF126, DBI, HAS2, HSPB8, PIK3CA, ADAMTS3, LUZP1, GBA2, ZFP69B, GNAQ, SIRAL2, MTG2, CGREF1, FAM171B, ANO2, NPY5R, DCAF17, ZPBP2, TIMM22, MEIS2, NDUFS4,
CLSTN2, FAM89A, BAIAP2, SNX31, VWDE, AK3, FBLN1, PRELID2, TRIM50, NDUFB6, SLC31A1, PGBD1, HMGB2, ARHGAP36, CENPO, FAM47E, TSSC4, RBM39, KDM2B, ZFR, RHOA, CR1L, TOX, HAPLN4, ABCB9,
BLVRA, BHLHA15, SCN11A, RASGRP2, MYBL2, MRPS24, MRPL36, AFG3L2, BARHL1, TMC5, PPM1B, MFSD6L, ZC3H8, CAB39, SOCS6, TRPM3, ROBO2, STIM1, FILIP1, INPP5D, EMILIN1, LRIG2, CDKN2C, SLPI, ZNF677,
TBC1D25, ATRNL1, TSPAN7, AKT1, PSMC6, BUD23, TGFBR3, IDH3A, HMBOX1, SCYL1, CCDC71, NSUN3, UTP23, GSX1, IGFBP2, IFI27L1, PPIL4, FAM153B, SLC6A20, CEP120, PRR36, RPL39, ELMO3, SPIN1, ZNF20,
COBL, STAM, EXD2, DNAJB6, HOXC10, TFEB, PCGF6, SCAF8, FMNL1, PKD1, NADSYN1, SLC8A2, SFTPC, MARF1, CDK4, ACSF2, RBM46, ECHDC2, ISCU, TSLIG1, KIRREL3, FMC1, HPSE, KIAA1328, MYL6B,
POLM, ATG13, L1CAM, CASZ1, GRHL3, METAP1, TTLL10, C1orf35, RCOR2, ANKRD30B, GCA, ITGB1BP1, EML2, UBE3C, GRPEL1, GAS7, FOSL2, F8, SLC16A2, RPL10A, SLC27A3, MOB4, HS3ST5, UBE2E2, ACSBG1,
TRIM8, PLD2, RAB29, PDSS1, ATPAF1, TTC16, GRAMD1A, ZFP28, EIF2B3, SLC16A3, GP1BB, ANKRD13C-DT, PSME2, PLOD1, ATP12A, CRIP1, SOX18, XRCC5, CTNNA2, TLK2, MICALL1, COA7, CASTOR1, NFYA, INSM1,
ZCCHC14, H2AZ2, THBS3, HR, TRAPPC4, FAM219A, PGRMC1, GOLGA5, ITGA2, CPAMD8, ARHGEF10, PLPBP, TBL1X, HNRNPM, PRSS27, CFAP144, DDX21, MTF2, EPS15, ZBTB34, DMRT3, CHTF8, KHDC1, TIMM50, SLC25A6,
AOPEP, CSTF1, MTMR12, HDAC3, NME1, SLFN5, RPA1, MYBPC1, EFEMP2, TUBD1, CHLSN, ADCY4, SMAD6, FDFT1, CUL3, GTF3C5, TATDN1, BRCA1, SLC66A1LP, TAMALIN, PET100, TTC1, SYPL1, FBXO17, SLC35B3,
PPP1CA, ZNF714, PBLD, RND2, SLC16A5, BAG3, COX15, CRY1, GRIN1, DLG4, UBE2F, BMP8A, MCM8, E2F3, BARX2, DRAP1, CCAR2, INKA2, NUDT3, HOXA6, HOXA7, CRYBG2, HOXA10, CALM1, GLRB,
YPEL1, TRIM7, CRTC3, CDC20, MTUS2, FAM171A1, MTMR3, FAM24B, CPNE5, MLX, RING1, SRSF7, DNMT3A, ARID1B, NECTIN2, TMEM132E, PNPLA7, ZNHIT3, FXYD5, CRYZL1, PPP2CB, PTTG1IP, MPST, SAE1, FIGNL1,
NLRP5, ELOVL4, FAM131C, TBXA2R, PAXX, PIGS, NHSL1, PLIN4, ARMC6, NYAP1, RALGAPA2, GJA4, NDRG2, MOGAT1, RABGEF1, CHRNA6, RTF2, GCHFR, ARF1, ZNRF1, TP53I13, BRD2, APC2, IER5L, ACBD5,
PHLDA1, UQCR10, RNF111, EPB41L3, LRRC37A3, STAT1, POLR3A, CPT1B, WHR1, NKAIN4, ARHGAP6, LIMK1, INPP4B, TMEM132B, DYRK2, KANSL1, MYBBP1A, RIDA, FXN, TNFAIP8, INPP5B, GRP, ARPP19, WDR26, ABLIM3,
HMGA2, THAP3, TCHP, MTNR1B, SGSM2, DHFR, CCDC148, OAZ1, ADD2, ZNF213, AJUBA, CTSG, BAIAP2L1, SEC14L4, UBXN4, TMEM86A, AMN, SPAG1, FDXACB1, PTPDC1, LBHD2, PTCHD4, PACS2, RHCG, NIPA1,
RBM18, STUB1, SDC3, NUDT13, POU2F2, EIF5AL1, GPC3, ATN1, CHMP4B, IFT25, ZFP57, RPL9, ZNF343, ZNF439, PLEKHG6, NGF, CHCHD4, ZSCAN29, ZNF83, CARD10, MCL1, RUFY3, MED19, EHD4, EPO,
ATP2C2, ZNF250, NAMPT, MAP3K2, SPATA18, IL12A, EML5, CDR2, DHRS7B, HLF, XBP1, FOXQ1, KLK4, FLNA, METTL18, CTTN, ARHGDIA, MRPL16, PNPO, RPL22, METAP2, ANKRD17, CTDNEP1, FRS3, VIRMA,
DIAPH1, LRRC63, MSC, LRRC8C, KMT2D, PROSER2, AMD1, ARPC4, WWC2, SPMAP2, NGEF, STX16-NPEPL1, SARM1, MAML1, DMAP1, RNF2, BMAL2, NEO1, GCC2, DCP1A, BAP1, UBE2F-SCLY, PLCB1, PDE8B, MCOLN2,
RNF122, CSAD, DOK4, BCAT1, USP3, NEK7, SIRPG, GABBR2, SCN4B, DST, HLA-DPB1, FUT3, LYNX1, BOLL, C3orf62, TMEM268, KIF13A, AQP6, SFMBT1, ATP6V1G2-DDX39B, OBSCN-AS1, CYTH1, MAN2C1, VPS13D, TMEM69,
DYNC1I1, MTCL3, DDX25, NDUFA9, B9D1, CFAP298-TCP10L, TMEM225B, KXD1, FBXL18, PIK3AP1, KLHDC10, DNAAF5, RCN1, IREB2, SLC25A5, SMAP2, CFAP69, SYNJ1, MIER2, MEIOC, ENTPD5, ATL3, EAF1, FAM193B, USP43,
PDIK1L, NELL2, CT62, KIF3A, AP3S2, COL4A4, APCDD1, EHD1, CRYGN, PPP4R4, SLC16A11, DENND5B, KAT7, ZNF341, DSP, TSPAN17, DCTN5, SPINT2, USE1, RMND1, NSMCE2, GIPC1, SLC9A7, DNM1L, TMBIM1,
TACR2, PTPRF, MYADM, SLC27A4, MKRN3, LIMK2, HSPA2, CMTM2, CLDN11, LYPD6B, FOSB, ATOSA, TCP11, FOXI3, CFAP74, ABCA1, SLC35H1, CNTN4, RPUSD2, H1-10, ATP9B, RBFOX3, MRPL24, GOLGA8B, ARCN1,
FOXL1, ALDH6A1, FAM186B, CYLD, CDH3, PLCXD1, BCOR, PALS2, TYMP, CRISPLD1, OAF, VEGFB, CELF1, PTOV1, RPF2, GRIP1, ABL1, TMPRSS2, KNSTRN, GFOD1, LIMD2, ST8SIA6, ACTR10, CHD6, JPH3,
NAPRT, DOCK5, DCUN1D4, CERKL, AGMO, F2R, KLHDC7B, DNTTIP2, YPEL3, PGBD4, IRF2BPL, PIGB, VGLL4, GDF10, HS3ST6, CCNL1, SQLE, SLC30A1, KCMF1, BICRA, TMEM38B, ARMH4, SKP1, RNF113A, ADCY8,
WDR90, CREBRF, NVL, IFT88, BAMBI, SOCS4, ATG3, ARL3, CLDN19, KCNH5, DTWD2, SNX12, MT1X, DCP2, NMNAT1, ENTPD4, PTAR1, CARMIL1, CSRNP2, EFNA1, KCNS1, CHAC1, TBCC, MMP28, EP300,
ABTB3, KDR, ANKRD44, SIGMAR1, ABHD4, ERF, CERK, GINS3, ZNF397, RBM33, HOMER3, SLC25A45, SFT2D2, PYM1, PPP1CB, LYPD6, SEZ6, DSTYK, DYNC2I2, OLFM2, DPP10, UTP4, SCX, KLHL36, KIFC2,
BEX4, DRC4, RNASEH2C, GOLGA3, PSRC1, ATXN7L3B, PIAS1, SLC38A7, MISO1, S100PBP, EHMT1, PSD4, FBXL5, GPR157, CFAP77, STK17B, NEIL1, PDLIM5, USP42, JMJD4, TRAK1, ZNF574, MEGF6, URGCP, RAB32,
ZNF75D, ZNF367, RBMS3, LRRC36, AP3S1, ALG2, SDE2, PHC1, MCFD2, ELMO1, MORF4L1, CDIP1, LMBRD1, YTHDF3, QRICH2, PFKM, ACAD10, PKHD1L1, CHRNA4, ZKSCAN7, C1orf174, KCNIP3, HYAL2, WAPL, ZNF607,
DEF8, ADO, LRRC7, SETBP1, RUNDC3A, CEP170B, COQ2, PRMT3, MLEC, SMPD3, SPPL2B, BMP7, CD59, TMEM88, ZNF180, NT5DC3, ILDR2, MRPL3, CCSAP, DISC1, MLLT1, COMMD7, ITGB8, SLC30A4, BMERB1,
THG1L, NSD1, NCOA6, FZD8, BCAT2, FZD9, TEFM, ARHGAP18, TMEM135, ZNF395, PEDS1-UBE2V1, DUS2, NKAIN1, OXGR1, NKRF, POU2AF1, GRIFIN, TBC1D8, TET1, CAPNS1, BRAP, ADSS2, UBE2K, CYP1B1, HAPLN2,
TIGD5, APAF1, ZNF697, DNAJC10, RBBP8, NOP56, USH1G, SERP2, OSBP2, SAFB, LURAP1, CHRAC1, VWA8, FAM114A2, NACAD, BMI1, SACK1B, PRICKLE1, APC, PDGFC, LETM1, DDX27, ATP2C1, HES2, SMCO4,
GALNT3, MAD1L1, FGFRL1, SLC35F3, FOXO6, ACTN3, CDC25A, NAPA, CLXN, TMED9, IL17RB, ADAM33, PHETA2, LMNB2, KLF13, RYR2, GDNF, TLCD4, PRKCG, INAFM1, BEND3, HS3ST4, ZNF668, CIDEB, TRIM59,
ISL2, GREB1, SERPINB5, ZNF532, UNC119, G3BP1, ACTR2, CTSZ, PRPF3, PAFAH1B1, KIAA1614, RIOK1, EMC1, SCT, MTSS1, SLC44A3, MRC2, LYSMD2, TLE3, COX7A1, PROSER1, SCP2, DLGAP4, ACBD4, ACVRL1,
DENND3, ERLIN1, TMEM240, BORCS8, NTF3, L3MBTL1, ABCA5, HUWE1, C2orf72, CLDN6, MMP23B, WDPCP, CGGBP1, KCTD13, NDUFB2, GABRA1, KCNAB2, SLC25A52, KRR1, UQCC1, SOCS2, ACSS2, CENPN, AUNIP, CYP1A1,
FGF12, HS2ST1, PRELID1, RYK, DEFA3, NREP, SPOUT1, TTC12, MMP20, TMEM256-PLSCR3, SKP2, CRACR2B, SENP5, ZNF557, FBLN2, ECE1, ITGA11, EXOSC3, ANGPTL4, KPNB1, MT2A, USP4, AMMECR1, RALYL, FBXL9P,
GCK, GATA3, ALX1, PLD5, NRBP1, DTD1, ATAD3B, ZMYM4, CCT5, PPP2R2A, HROB, ZBED8L, FARSA, KCTD5, MED20, TRIM37, RBL2, ZHX1, KCNS2, IGF2BP1, CCNI, NIFK, RPL8, NCAPD3, GNAI2,
AKAP5, DENND5A, ZNF445, ETV7, RHNO1, PIP5KL1, PRPF40B, UBR7, PDLIM7, BCL11A, EIF3K, GRID2IP, DAPK1, DHRS12, CENPW, RALY, FKBP1B, AARD, RAD23B, TAF4, SYT17, CAMK1, PEBP4, TRMT10C, ZNF621,
NKX1-1, ANKRD20A8P, ZIC5, DNAJB11, ARPC5, TEAD4, TRIM46, TBR1, HP1BP3, RAB6A, SNX8, GALR2, CLCN3, ANK1, LY6K, CDK5RAP2, DIRAS1, PDCD2, IL1RAPL1, CCDC90B, PCYOX1, CIB2, PTPN12, PPIB, ISG20L2,
KAT14, RHBG, MIMS1, NELFB, YTHDC1, NDUFS1, STARD8, CPXM1, ASAH1, ZNF622, AHSA2P, PRSS55, ZC3H11A, RPS29, MCF2, ZNF441, CEBPA, LPIN2, APOC2, RNF146, WWP1, TMEM158, RNGTT, THAP2, MAK16,
ABHD13, TMEM17, ALG3, MT1G, TMX3, SHKBP1, BRF1, TRIM32, TBC1D2, CRYBA2, LRRC15, C6orf118, AANAT, MAMLD1, CCDC174, ZNF670, CCDC57, METTL15, CCDC194, TIMMDC1, A1BG, C1QTNF6, ZNF398, PATL1, MTCH2,
CTBP2, PTPRH, SPRR2A, RPH3A, MRPL14, GTPBP10, ZNF518B, RTN4, RAVER1, HOMER2, GNAL, FAXC, PROCA1, TMEM167B, ROR2, WDR53, SPRY2, SCAND3, ZYG11B, CEP72, NHLRC3, ZNF764, DRAXIN, C19orf38, ZNF408,
MMACHC, CCDC7, AKAP11, NFKB2, TMEM203, EPB41L4A, FASTKD2, FRMD8, HACD2, MDFI, CFAP92, VSTM2B, SPG21, MBOAT2, SLC25A29, PAOX, CACNA2D1, TNFRSF25, MBTPS1, RRAGB, TMEM138, ZYG11A, PRRC2A, CCNT2, GABARAPL2,
PGM5, SP6, SYCE3, ZNF592, ADGRD2, CDT1, TRPC6, LAYN, ZNF425, MTUS1, ZBED6, IFT74, PDE9A, CCR1, UNC45A, DOCK10, EI24, TGFBR3L, SLC7A5, RRP36, GAB2, FBXL12, WIZ, GPANK1, EVL,
HERPUD2, PRR29, OR51I2, C14orf93, PSEN2, ZNF578, CFAP54, GCLC, FBXO15, BPHL, DUOXA1, ANKS1B, ANAPC7, GSDME, PPP1R35, PEX11G, ELF1, SLC10A3, HAUS4, SAR1B, CATSPERD, MMD2, SLC25A42, FLNB, PRR12,
TRAPPC9, NKIRAS2, ZNF518A, SH3TC1, FNDC11, SLITRK2, PNPLA4, XXYLT1, PHLDB1, MT1A, NR2E1, CFAP97, USP30, TACR1, RALGAPA1, PPP1R9B, MGLL, TASOR2, TMEM80, RPS25, BTBD9, STT3B, CAPRIN2, SLC25A24, ACO1,
USP38, RIMS4, GTF3A, CMSS1, RALA, IWS1, EFNA5, CEP135, TMEM63C, RPS17, CAMSAP3, PXMP2, MGAT5B, RIC8B, LCE4A, FANCL, RGS3, SLC2A4, HNRNPAB, COMMD3-BMI1, THAP7, TIGAR, TMEM178A, MAFK, SMYD4,
SALL4, TOB2, NEK6, NOM1, NGLY1, ALDH1A3, LHX2, CCDC85C, MYO9A, ACTR6, PDZD4, ICE2, CCDC3, ITGA6, AGAP1, CMTM8, SLC49A4, TET2, SIRT7, S1PR5, HBEGF, TAF12, GSX2, TUBA1C, NCSTN,
DPF1, ZNF462, TAP2, CBLN1, ZNF707, SHROOM2, POLH, PER3, CHST10, FRMPD1, NDUFV1, LAP3, ACADL, OSBPL1A, GPR137C, GATAD1, ZC3H18, MSANTD3, SLC39A14, AAGAB, RIN1, COL4A3, ZBTB44, AQR, RPN1,
LHFPL6, KCNMA1, ZNF319, PDLIM3, RTN2, NHP2, NUDT1, MIX23, ITPRID1, RAB5IF, RET, PKM, UBE4B, MAPK14, NTRK2, NXF3, CHP1, PAK5, HOXD1, DGCR2, POLR3E, CSNK1D, PRR5-ARHGAP8, TGIF2, TMEM39A,
NSMAF, HEXIM2, FGF13, UBE2D1, HACE1, CPE, CACNA1H, NIN, TCF15, PKP2, ANTKMT, PARP6, SPACA6, TNPO1, FAM219B, ACAP3, TSHZ3, GAPDHS, FZD3, PGAP2, VIM, LRRC28, UBN1, RPRD1A, CLDN1,
MRPL38, C2orf92, IFT56, CACNB3, MAIP1, TDRD3, GAD1, MAP2, TEX264, PINK1, USP12, ZNRF3, GALC, TNFRSF9, GJC1, PRDM6, ABCB4, SLAIN2, ADCY7, GIT1, AMMECR1L, FAM110A, GMEB2, SH2D7, CTSC,
PLCB2, GINS1, C17orf58, ATE1, ZNF155, LSM14A, LOXL3, PALM2AKAP2, NOTUM, P2RX5, ZDHHC18, SAMD8, TMEM132A, MAN1A1, NR2C2, BLTP2, PSMD1, HOOK1, ZNF316, FZD1, C7orf57, RAB3A, ORMDL3, CHRD, EPAS1,
TUB, GLG1, LMO1, ARHGEF11, ZNF580, DMGDH, DBF4, CSTF3, GPNMB, OSGEP, MMS19, FRMPD3, ARMC1, FAM13C, XPO7, NR2F6, HERC3, IFRD1, UBTD2, ACBD6, GFER, TSHR, CYSRT1, CSNK1G2, MRAS,
ANKRD52, ANGEL1, EPB41L5, VPS13C, AVPI1, STOML2, TMSB15A, AP4E1, DPP4, FAM240C, PTGDS, FKBP4, TP53INP2, TK2, TJAP1, RELL2, FTSJ3, SCGN, POTEI, ZMYM2, CNOT6, SLC35E2B, CREB5, SLC66A2, PFKL,
NOTCH1, GIPR, TRAPPC14, AMOT, PLEK2, RPS21, TTLL3, AATF, STRADB, SYNPO, PEDS1, GAPDH, ATP6V1C1, DYNLRB2, FAM76B, GNB2, ZNF541, MASTL, MTIF2, CAMSAP1, RIOX1, PDS5A, LHFPL2, HVCN1, RNF150,
CHRDL2, SYT10, CISD3, SEC11A, ZFYVE1, PTGES2, SLC25A48, EPS8L2, SIGLECL1, SEC24A, SLC6A15, PPEF1, ZNF3, VRK1, TOR1B, MAPKAPK2, JOSD1, SUMF1, PIP4K2C, LIG1, RAB20, FILIP1L, ZC3H3, DUSP15, PRRX2,
NDUFAF3, KCNK9, AKAP3, QTGAL, MARCHF3, CCDC92, DNAAF3, EIF2S3, STAT5B, SHANK2, PFN2, TBCB, RAB7A, RAB1B, PID1, E2F5, ENTPD3, REN, GOLM1, SEMA4A, KRT18, UGDH, TRIML2, SOCS3, COL20A1,
ZNF35, COTL1, SYT3, KRTAP9-1, WFDC3, TNFRSF1B, DYNLT5, ASL, TTLL4, TRNT1, NGFR, SIK3, MKS1, GABRA4, CNP, MTOR, VPS35L, FAF1, UBE2J2, PAK2, LURAP1L, MAP2K3, VPS4B, CD200, MALT1,
FOXO3, TEPSIN, FIRRM, ASAP2, SSH3, RGL1, TPD52L2, CRIPAK, GABRA2, SPRED2, SERTM1, LNPEP, ANO6, HAUS2, ISCA1, SLC35A4, HOXA1, KIAA0232, PKD2, PPP3R1, LSM11, USP8, ARL2BP, NTAN1, LRP2BP,
THOC7, VPS36, TSGA10, RPL27A, HERC6, FN1, WHRN, TREX2, YIPF4, IDUA, PBDC1, TSSK3, P2RY6, FAM107B, VWCE, MRPL11, SLC6A3, KIAA1586, CLASRP, MIPEP, KIRREL1, PSTK, FLI1, ZNF280B, TMEM11,
PYGL, NLN, PTPN2, ARMC5, RAB34, IGFBPL1, RUNX1T1, GPR135, CDK5RAP3, PUF60, VTN, HSPA12B, NCMAP, LTBP4, ZBTB7A, MYO6, FTHL17, PBX3, TRIP4, LMF2, FBXL15, GNG4, UBXN10, C19orf12, SLC25A32,
SNAP91, CELF5, TAS1R1, KLHDC3, CYP2D6, MED14, PARD3B, TENT4B, TET3, CCNG2, DUSP1, COL13A1, DPYSL5, OPRD1, NDUFC2-KCTD14, POU2AF3, PAK6, ARPIN, DDOST, TBC1D20, ZNF267, STX17, FNTA, CSTB, RTCA,
DMXL2, C16orf46, KDM2A, HIPK2, PTMA, CLMB, STX6, SCRN2, P2RX4, TMEM147, TCIRG1, ZNF135, DOCK1, HAS3, RNF103, TMEM59L, CYB5D2, RPS6KL1, PPP1R14C, NPTX2, MACROH2A2, PSME4, HEY2, DLL1, TM2D2,
TCF12, B3GALT5, SLITRK3, PPP1R11, KCTD19, ZNF420, ALDOC, ATXN3, PWWP2B, PLCG1, C1GALT1C1L, IHH, PYY, VSIG10, THAP12, VEGFC, TESC, RPS13, DYNLL2, EFCC1, DLX6, C8orf34, SLC25A51, SLC12A5, FAM174B,
CDC42EP4, EFHD1, TMEM87A, IGF2, NR5A2, NCLN, GRAP2, CHGB, ADORA2A, ARPIN-AP3S2, MFAP3, NOMO3, SUGP1, FGF8, GIGYF2, C19orf73, TUBB2B, RPAIN, GNG12, BBX, DGKG, MTURN, CRPPA, ATRIP, PREX2,
CORO2B, PRKCB, NUDT15, TSPAN10, FAAP20, PCDHAC1, TSPO, PAM, DCHS1, HEBP1, PTPRJ, SRBD1, ZPBP, TSPAN33, ZMAT4, GABRA5, ITGB4, FERMT2, POLL, PSPH, PREX1, POU6F1, SDK2, PTCH1, USP9X,
MDGA1, ITGA7, MGAT4B, DDX6, C3orf38, RAB40C, SLC13A5, ACSL4, SPON2, NT5DC2, INSC, NGB, ARK2C, KCTD1, STAT5A, CYP51A1, SNX25, SUPT5H, USP2, GPR160, XYLT2, ZNF235, STAB1, FADS1, PUSL1,
CLDN5, ZFP69, SYBU, HFM1, MGST3, ACADS, TMEM215, ZDHHC5, DDR1, HIBADH, NOXO1, NOL8, HOXB7, OTOP1, PMEPA1, MAGEF1, YBX3, PANK3, ASCC3, SLC35E4, ABCC5, RALGDS, MIMS2, CNTROB, TRAM1,
EIF4E1B, MAPK13, CDK19, SAMD11, SEC14L2, HOXA4, FASTKD3, LTBP2, PPP5D1P, GSTM5, ILDR1, DPYD, GADD45G, TSEN34, NOXA1, MCAM, SERPINI1, TXNL4B, CASKIN2, WNT6, PCNA, ATP9A, NAA10, NKX1-2, XKR6,
PRELID3A, IGF1R, APP, SVIP, SEC13, PDGFRA, MCUB, ABHD14B, FBXW11, NFASC, VASN, SFR1, MAB21L4, SPHK1, CTCF, TIA1, PRSS42P, PEX19, MRNIP, TMEM62, ZNF98, ZNF469, PLOD3, LEFTY1, DNAJC5,
OR10A3, PSMB3, MEP1B, FCGRT, NUP54, HSF1, LRRC40, TXNDC11, ALDH4A1, ORC4, GSTO1, REXO4, PDCD6, ENTR1, PTPN4, ELOB, TTI1, ZBTB14, PAK3, ELK3, POLE, STC2, TOP2B, FSCN2, SLC9A5,
PDIA2, TSTD1, BCL6, DENND4C, POMGNT1, CDADC1, SHISAL2B, TANC2, EPHX1, PTPRD, KRT81, LRATD2, LRRC58, KCNJ6, PRIMA1, HSPA4L, TRIM41, CHSY1, ATP8B3, CACNG5, RALGPS2, RPL27, RPP14, FHDC1, GABRB1,
ATIC, ITPR2, UNC5A, GPN1, EMX1, LIMD1, CDYL, HIP1R, CCND3, SMG5, NADK, IL18R1, RUNX3, ITPRIPL2, KANSL3, TMEM43, SEH1L, BRSK2, DPP7, PPM1A, ALYREF, ZNF658, SPSB3, BMP8B, ALS2CL,
SLC25A20, WDR43, MMP16, HIF1A, ZMYND19, KLHL42, LZTR1, PSMG1, SLC35D4, FEV, RNF19A, PRDM14, WIF1, SLC25A11, PTP4A3, ABHD3, FBXO32, ZNHIT6, ZNF669, SMO, TESK2, KYAT1, INKA1, CCDC160, LEPROTL1,
SAXO1, CSNK1E, TERF2, SLC9A3, NDNF, GBA1, SLC25A23, KDF1, RIOK2, SMARCD3, SYNE4, GDF1, ATP1A3, NECAB2, CAMKK1, FEZF1, PA2G4, VAV1, TCEAL8, DRD1, C2CD2L, MRPS2, BBS9, SLC38A1, ZMYM1,
PKD2L2, CRY2, TIGD6, RCOR3, BAP18, DHCR7
